Relations of Homo sapiens KIF5A in MSigDB transcription factor motif sets, through Pathway Commons

KIF5A has its expression controlled by ESR1; ESRRA; HNF1A; LEF1; NFE2L2; NR1H4; RORA; SF1; TFCP2.